# carnitine metabolic process, CoA-linked

Organism: Macaca mulatta
Source: Gene Ontology annotations
Aspect: biological process
Evidence codes: IBA biological aspect of ancestor; IEA electronic annotation

The chemical reactions and pathways involving carnitine, where metabolism is linked to CoA.

Genes annotated directly (2):
- ACADM (acyl-CoA dehydrogenase medium chain): involved in, IEA
- CRAT (carnitine O-acetyltransferase): involved in, IBA; IEA

Identifier: GO:0019254
Synonyms: carnitine metabolism, CoA-linked
Parent terms: is a carnitine metabolic process
